Organism: Rattus norvegicus
Source: miEAA, GO Annotations mature

microRNAs (1):
- rno-miR-195-5p

microRNA set: cardiac muscle hypertrophy (GO:0003300)
